Organism: Mus musculus
Source: RegNetwork

Targets (222):
Dynlt1b, Cdh8, Col4a3, Prkag1, Lrrtm1, Dcaf12, Satb1, Eif5a, Pogz, Tmem87a, Sp3, Nrn1, Srpk2, Klhl6, Itga9, Cxxc5, Cdh2, Itsn2, Slc24a2, Tle4, Foxc2, Sgms1, Fbxo42, Mia2, Tmbim6,
Nlk, Galnt7, Utp18, Osbpl1a, Mfsd6, Lrrk2, Anks1b, Aftph, Cdc6, Ankrd40, Snrk, Celf2, Pxylp1, Eif4g2, Nin, Ilf3, Dcbld1, Pdik1l, Cd53, 4930550C14Rik, Zc3h11a, Tox, Ptprg, Pgrmc1, Gna13,
Cdk14, Zfp64, Slc17a6, Glyr1, Bcl7a, Vav3, Esm1, Insig2, Itch, Hbp1, Pacs2, Ppp3cb, Polr3d, Qki, Omg, Desi2, Gpr158, Selenok, Hspb8, Eml4, Necab3, Shisa6, Lypla2, Dlc1, Elavl2,
Apbb2, Errfi1, Fndc3a, Ctbp1, Bloc1s6, Zeb2, Luzp2, Klhl7, Atp2b1, Hoxb6, Tmem202, Gdap1, Sdf2, Dop1a, Gcsh, Dhtkd1, Ets1, Rfx7, Elavl4, Usp9x, Hoxd3, Cnbp, Gbe1, Inpp5a, Ranbp9,
Stam, Maob, Phf3, Mier3, Sox6, Hdhd2, Arid2, Dock9, Osbp, Aldh18a1, Ptpdc1, Enox2, Hnrnpd, Asb7, Gnaq, Eya4, Csnk1a1, Rnf126, Apoh, Lrp2, Phf21b, Med13, Bcas3, Fbxw14, Cenpt,
Ttn, Scamp1, Magel2, Foxn2, Yes1, Trpm3, Ebf1, Usp37, Moxd1, Arl6ip5, Adhfe1, Rab5c, Hnrnpa0, Ss18, Lrrc8a, Cdca4, Zfx, Csnk2a2, Cnpy4, Arglu1, Rabl3, Eea1, Ubn2, Cdkn1a, Atf2,
Cnot9, Pde4b, Defb43, Bnc1, Ywhaz, Bcl11b, Trim25, Dmrtc1a, Ppig, Hp1bp3, Arrdc3, Tmem237, Aqp4, Asf1b, Adcy5, Emb, Ptbp2, Reep1, Slc41a1, Rmnd5a, Gata4, Eif3j1, Tesk2, Gem, Socs2,
Atg4a, Rin2, Hic2, Rcl1, Amz2, Colq, Cdyl2, Brms1l, Srcin1, Vrtn, Mtf2, Btla, Slc35f3, Sybu, Chd9, Timm8a1, Nav2, Pgk1, Ednrb, Tbc1d22b, Cdc27, Foxp2, Mthfd2, Gm9925, Noct,
Pds5b, Kansl1, Itgax, Riox2, Hnrnpr, Kdm7a, Top1, B3galt1, Zfp148, Papola, Rybp, Asap2, Poglut2, Fnip1, Papss1, Sfrp2, Mapkapk3, Tcf12, Sh3bgrl3, AI593442, Gxylt1, Slc13a4

Regulator: mmu-miR-208a-3p
